Transcription factor: GTF2IRD1 (GTF2I repeat domain containing 1)
Species: Homo sapiens
Database: ChEA3 tissue library, osteoblast
Content: genes co-expressed with the factor in samples of this tissue

Co-expressed genes (300):
CIC LRRC75B SLC35E2B NUMA1 MLLT6 PRRT2 TBKBP1 CTDSP2 NLGN3 SEMA3B ZFP36L1 GFOD3P TNS2 ZFP41 LDB1 BOC PRPF40B WDR91 TMEM94 PTPRU AKT2 CRTC1 CNOT12 PHF2 CREBBP
C1S TRPV4 KMT2B IGFBP4 JMJD7-PLA2G4B SLC27A3 STK36 SYNGAP1 GDPD5 ZBTB4 NISCH COL16A1 SETD1B FAM20C PRRC2B NFATC4 C19orf44 KHNYN NPR2 PLXNB1 CRAMP1 GIGYF1 MLLT1 TNRC18 SEMA4A
SIRT3 HDAC7 MAU2 CLU KDM2A C1R PRR12 ZFP36L2 ACAP3 NUMBL LTBP4 RANBP10 DGCR2 ZFP36 SELENBP1 SLC38A4 DENND4B CAPN3 SLC16A5 ARID1B PGAP3 RP11-106M3.2 NLGN2 C1RL TMEM25
UNC119B TSPOAP1 SLC9A9 PNPLA7 C10orf105 LAMB2 BCL9L MAP3K12 SLC7A7 CBX7 SRCAP CLDN15 R3HDM2 MEGF8 TUB GRAMD4 FNDC3A DCN PLA2G6 TMEM198B ATXN7L2 KIF7 MTSS2 NFIX SLC12A9
ADAMTSL4 WDR6 MXRA8 GPR153 PCSK4 ZNF503 BAZ2A VASN TOB2 SMPDL3A THRA CDC20P1 CYBC1 MTMR9LP DNAJC14 SRRM2 SARM1 RAB3D PDZRN3 MST1 ALX3 RARA RECK KCNIP2 GSTM5
NEK9 WDTC1 GPSM1 MTHFR UNKL FAM229A GLI3 ERBB2 ZC3H7B SLC40A1 FBXL7 BDKRB2 CSDC2 LRP1 ID2 CROCC ENGASE TMEM100 ADGRD1 ACIN1 IFT140 SLC26A11 USP21 SKOR1 TMEM79
CBX6 LRRK2 TM9SF4 PCDHGB7 SIX5 ANTXR1 ANO8 RARG SDC3 ZMYM3 FAIM2 CLSTN3 SERPING1 ATP13A1 TAF1C MUM1 COL27A1 SH2B1 GGT7 FBLN2 MATN2 CD81 PTK2B LRRC14 BMP4
PHF21A EVC MASP1 CH17-472G23.4 FAM193B TSHZ1 CCR7 SLC10A6 C4A ERMP1 PHF12 EML3 TMEM37 PBX1 ATG16L2 PLXNB2 KIAA1614 RBM33 NYNRIN GAA POM121L9P CPSF1 VPS39 P4HTM ZSWIM8
CD248 SKI ACBD4 MOB3C FAM110B FGD1 SLC9A8 LZTS2 BICRA TTC7A OSR2 ADAM33 MBTPS1 HP1BP3 TNFAIP2 RP11-958N24.1 RP11-813P10.2 PBX2 ZNF862 SAFB2 MRC2 CBLN3 KDM6B ANKRD13B ZCCHC24
VILL AHDC1 HSD17B1P1 KAT2A WNT2 ARHGEF40 PLEKHA6 HCG4P7 PPP1R9B IRF2BPL AC008155.1 MTHFSD EIF4A2P3 METTL25B ADHFE1 SEMA4G TRANK1 ANKRD24 RAB11FIP3 RP11-162P23.2 ATN1 POR RXRA MED12 ZNF740
ZNF446 EPHB6 GPRC5B GGA3 ABL1 FHIP2B SNX33 SLC45A1 ZNF512B BTBD2 SIM1 ADGRA2 RARRES1 BRINP2 CNPY4 ZNF319 OSBPL7 FOXF2 PRIMA1 ABCC5 UPF1 ZC3H3 RNF44 LPIN3 SMARCC2
TNRC6A GTF2I STAT6 ZNF519P3 SEMA6C SCN1B ZNF517 FRS3 OSR1 SLC26A6 SH3BP2 ZNF775 SERINC2 AC114755.3 LAMA3 DNMT3A ALDH1A1 AC093162.5 BRD4 USP19 PHKA2 TNFRSF1A TTTY25P PTK7 MSL1
